Organism: Homo sapiens
Source: miEAA, miRTarBase mature

microRNAs (8):
hsa-miR-1277-5p, hsa-miR-190a-3p, hsa-miR-205-3p, hsa-miR-3671, hsa-miR-5011-5p, hsa-miR-5580-3p, hsa-miR-607, hsa-miR-656-3p

microRNA set: FAM19A1
